# TAL1

Organism: Homo sapiens
Source: Harmonizome dataset Pathway Commons Protein-Protein Interactions
Set type: interacting protein
Association: protein-protein associations from low-throughput or high-throughput protein-protein interaction data
Measurement: association by data aggregation

T-cell acute lymphocytic leukemia 1.  (NCBI Entrez Gene Database, 6886)

Genes (79):
TCF4, RCC1, TRIM27, LMO1, ETS1, ELSPBP1, CBX3, STUB1, SSBP2, GATA1, SMARCE1, BRD1, AKT1, SSBP4, LYL1, CBX1, LDB1, SUPT16H, CHD3, SAP30, CRK, CDK9, CHD4, XRCC6, BAZ1B,
TCF12, PBRM1, CBX8, SMARCA5, SMAD2, RSF1, ZHX1, SMARCA2, NCAPG2, BCL11B, GATA2, RB1, TRRAP, RUVBL1, KAT2B, GATA3, HDAC1, LMO2, PRKACA, RCOR1, PRKCQ, SSBP1, CBFA2T2, TDP1, KDM1A,
RUNX1, SKP2, HOXB9, TOP1, UBC, ACTL6A, PARP1, RUNX1T1, SKIL, BAZ2A, SIN3A, HDAC2, SMARCA4, MAPK3, TCF3, SSBP3, SMAD4, SSRP1, EP300, YAF2, SP1, YEATS4, DRG1, SUV39H1, SATB1,
CBFA2T3, RBBP7, TRIM33, MBD3

Link: http://www.ncbi.nlm.nih.gov/gene/6886
